Organism: Homo sapiens
Source: Harmonizome dataset ENCODE Transcription Factor Binding Site Profiles (part 1 of 2)
Set type: transcription factor binding site profile
Association: gene-transcription factor binding site profile associations by binding of transcription factor near transcription start site of gene in cell line
Measurement: transcription factor DNA-binding by ChIP-seq

Genes (4022):
SNX17, PPP2R3B, CGB1, IYD, TCF3, PITHD1, TBCCD1, TM2D1, TBC1D7, PSMD5, CATSPERG, PSKH1, TMEM97, DHX36, DALRD3, TMEM170A, PRPF38B, CSTF2, ENSA, CLP1, ERGIC2, ARHGAP19, RAB5C, SLC25A5, IP6K3,
STRAP, RPL18A, OTUD6B, TADA2B, ISG20, PLD3, PPM1D, ZZEF1, MIB2, PPP1R21, ZHX2, TMEM161A, ZNF524, CYLD, ZFPL1, ADGRG3, LCMT1, ICE1, STIP1, HSF1, FBXO28, COPS4, ZSWIM7, ZBTB49, CDK8,
TSTD2, MEX3B, PAXBP1-AS1, PLIN1, SCARNA13, IARS1, DCUN1D5, SLC25A40, EDEM1, UTP6, PODNL1, TXNDC12, SEZ6, KIF20A, CISD1, CCNG2, AURKB, ZNF449, MARCHF4, CARNMT1, SMARCA1, OPA3, MORN1, THRAP3, ATP6V1E1,
RFNG, BCKDK, SNRPC, ERAL1, BMF, STX16-NPEPL1, SIRT2, RAB5B, ZIM2, ZNF668, WDR4, ESCO1, TESK2, PLEKHG2, RNF40, DYNC1I2, AURKA, NPHP1, FKBP14, ERMARD, HNRNPH2, SAT1, YME1L1, VCPIP1, SFPQ,
STX16, ZC3H10, BUD23, PPP1CC, MIR449C, BBOF1, ZNF646, WASF2, MMADHC, LSM14B, PABPC1, CHGB, CD164, ARSB, VCP, NCAPG2, SRGAP3, CNOT6, NLK, FAM221B, AGTPBP1, SDHC, ANKHD1, DACT3, HEXIM2,
BIVM, RPL10, TLN1, SLC25A3, CCAR2, FABP5P3, OGDH, GTF2A1, HES1, ZWILCH, MCAM, ATG3, CAMTA1, ILF3, HLF, MTMR9, RPL5, TRAPPC1, CHAF1A, CBX8, ZNF248, PSMC4, UBB, ST7L, SYN1,
TMEM230, ZNF221, GCC1, JMY, RERE, CHMP4A, SNORA26, LETM2, ILK, ADAR, TMEM167A, TMEM256-PLSCR3, SNORD15A, AP4M1, EGR1, SLC30A9, PPAN, KDM4B, GOLGA2, SMIM14, LMNB1, FBXO15, INTS12, RBM25, ZNF337,
CYCS, FASTKD3, FTO, TFAP4, GID4, RPL21, SEPTIN7P9, GALNT4, PSMC3, UBR4, LEMD2, ZNF444, SLC35E1, CIAO3, ORC1, RPL27, BPTF, NCAPD2, PPA1, WRAP53, SPAG9, ECD, LSG1, GMPPB, RAD23A,
FBXO42, S1PR2, CDK5, GMCL1, ST7-OT4, M6PR, NBR1, DCAF15, LOC100507564, MGRN1, SLC6A8, C8orf44, DNAJB11, CAPN15, SCAND2P, DNER, NSUN3, ALG14, TRA2A, MARCHF8, DUS2, SNORD35A, MIR592, RPSA, TAX1BP1,
DNAJC25-GNG10, ZNF155, MYADM, SAP30BP, FASTKD1, TTC13, RAB6A, ZNF776, MIR3651, NOP9, ATF4, CCT3, ZNF213, SIVA1, THAP10, CNPY3, DDX47, PRKDC, MEPCE, AHI1, AP1AR, WIZ, TOP2B, ZNF846, CCDC107,
ZER1, RNF44, ODAD3, FBXL19, CDC37, SNX27, STX10, MLF1, MED26, LIN54, GMDS, SPATA7, MIR191, HIBCH, NADK2, CSTF2T, PTPN23, MON2, MAP3K7, SBDS, LYAR, CIRSR, GTF2IRD2B, ABHD8, STMN1,
TMEM68, PEX26, DHCR24, MAFK, NARS2, RABGEF1, CTNNBL1, UTP23, PROX1, RPS19, TM9SF3, AOPEP, NEURL4, HSPD1, CATSPERD, PIK3C3, RAB3C, DBF4, ZSCAN22, TRAPPC4, UCP2, MTURN, BRD10, TTC4, BTRC,
MAPKAPK5-AS1, SSR2, MAD1L1, ATP5MC1, KANK4, NDUFS6, C2orf42, PTS, NDUFA13, TMEM131, KHDC4, ZNF830, PLEKHA1, CDC42, TMBIM4, PJA2, EXOSC4, ZNF317, SSBP3, MTREX, TENT5A, BNIP2, CCT2, TTF2, KMT2C,
POLR3D, METTL15, DNAJB6, CCDC121, ZNF219, NKAP, MIR181B2, DCDC1, RBBP5, ABCA7, COX7C, RPS8, UTP15, SIKE1, SACM1L, PDIA4, ELP1, TOMM34, CCDC157, MAZ, LCLAT1, TTI2, LYSET, CAPZA1, ABCF2,
LOC256880, WDPCP, BBS7, GPS2, SIN3A, H2AC6, AGO3, MIR564, ANKRD13C, MORC2, SLC38A2, SOAT1, GLI1, PCNP, NBR2, COQ7, IRAG1-AS1, HM13, MRFAP1, ARHGEF12, SRA1, PTDSS2, NCR3LG1, RRAS, RNF141,
TBC1D8B, SNORA3A, DNAJC2, TMEM237, ENO1-AS1, ALKBH2, IDH3G, OCEL1, SF3A1, TTI1, SLC39A9, PRPF31, PARPBP, SRSF4, UNC79, SFR1, CALCOCO2, AXDND1, SENP3-EIF4A1, NOP16, CDIP1, LYST, WDR18, ABITRAM, RBM15B,
SARS2, EFCAB11, MIR1204, FBXO45, GSK3A, TRIM33, ATP1B3, NDOR1, UBE2S, XRCC1, KIF2C, SNRPA, C1GALT1C1, PRC1, PTCD2, SELENOO, GDAP2, H2AC14, USP9X, EIF2A, FRAT2, CYSTM1, MIPEP, IRGQ, ZNF574,
CCDC146, SKIL, TARBP2, CDNF, UGGT2, TSGA10, RANBP1, ANKRD13C-DT, H4C4, MRPL21, ZNF653, DGKK, NUDC, ATP5F1B, PXT1, PPP2R5E, DHDDS, TIMM17B, CMTR1, USP48, LOC100507373, PACSIN2, PKNOX1, ARVCF, SCAMP3,
BOD1, RNF5P1, USP20, ARF6, DNAJB12, BNIP3L, DAZAP1, PRPF40A, SHOC2, RPL28, MED30, ADNP, HIGD2A, SNRPD2, PTEN, RBM3, UBE2W, ENOSF1, AKAP17A, DYNC2LI1, SLC25A16, ZC3H18, LINC03042, LOC100507462, NXT1,
WSB1, MIR4520-2, ZNF17, RBP5, ANAPC2, POLDIP3, MCM2, ATXN3, POC1A, ASH2L, E2F3, PFAS, ACTR1B, PDE12, MFN2, STK38L, ATP1A1, RAB4B, MLEC, TRMT13, WASHC5, RAB1A, LEKR1, NFATC2IP, EIF2B1,
SEC14L1, ZNF250, EFTUD2, MED8, RPPH1, POLRMT, EOLA1, RTN4IP1, LNX2, SLC25A25, PPP6R1, ZNF165, SNORA64, RPL41, H2AZ2, SLC35B1, FBXL20, SEC22B, RNF139, TOMM40, LOC100506023, SOD1, ZFC3H1, PHF20L1, RPL7L1,
HMBOX1, WDR43, ZBTB40, SPEN-AS1, ABCC10, FASTKD4, RAB3A, ZNF200, PPP2R3C, GINS2, MAMSTR, TPT1, H2AC16, LENG1, TCFL5, CARM1, PPP1R15A, TERF2, SPTLC1, MAEA, INO80B, OST4, LINC00239, MOSPD3, TXNL4B,
MIR3175, DHRS13, SAMD10, TMEM234, ESYT2, NUDT18, FCF1, GABARAPL1, CWC25, CKAP2L, TMEM170B, CTU2, NKX3-1, ZNF883, ZNF211, SWSAP1, RBM18, PPDPF, FRY, SNRNP40, CRK, NCBP2, SCLT1, H2BC15, SIRT4,
OSGEP, SLC75A1, XPO6, ATP6V1A, WDR1, ICE2, MRPS12, TRNT1, ZNF501, MIR3661, EIF3I, SNRK, H2AC4, TRIP10, IFT140, SLC30A7, SSNA1, NUDT13, H2BC3, RER1, TMEM263, FAM168A, POGLUT2, GUSB, TNKS,
SF3B6, GTPBP4, BTG1, EIF1AY, RAP2A, MXD1, RPL23, H4C2, NUBP2, MTRR, ZCCHC3, CENPK, ZNF669, UFSP2, GPN3, HNRNPK, LMBR1L, ADPGK, IPPK, ZMPSTE24, RPL13AP5, DUSP5, NF2, NCK1, MTFP1,
PPP1R27, PARP4, MTHFSD, CENPQ, CEP295, NTHL1, ATP6V0D1, SLC20A2, CDCA8, LOC100289230, THUMPD1, GSK3B, ANKHD1-EIF4EBP3, LOC389247, WBP11, ZC3H7A, LOC100507557, NEK2, XPOT, LTV1, HIRIP3, ZNF680, EPB41L4B, SZT2, NUP214,
FADS1, CFAP210, PAFAH2, PSMD8, LINC00273, SPSB3, PVT1, ZNF518A, FAM53C, PRKCE, ADGRF3, CLTC, DAP, HSD17B12, PLAGL1, PRR11, COX7A2, PUM3, MIR320A, ZBTB48, MRPL54, LRRC8A, PRKRIP1, SRFBP1, CHP1,
CLEC16A, PTCD3, ZRANB3, FLJ42351, MAPK8IP3, SEPTIN2, TROAP, FOXJ3, RPL27A, PEX11G, C9orf43, EEF2, PSME3IP1, ARID3B, GNG4, EIF4B, CXADR, HCFC1, LTN1, RPS6KB2, CFAP61, SRSF5, HS1BP3, CCDC169, GPR3,
KIAA1143, RLF, WRAP73, KIF9, SRCAP, TESK1, TSSC4, SEC23IP, MCM10, B4GALNT4, SLC50A1, SAP18, KMT5C, INKA2, TANGO6, SNORD49B, C19orf48P, SSR4, PTGES3, BUB1B, MIR148A, SENP5, PLAG1, CENPA, NPHS1,
ARL5B, UVSSA, IRF2BP1, RAD51B, CTU1, MLH1, MRPL9, PTP4A1, SNORD76, LSM3, MACO1, YIF1A, CCDC9, DNAJC25, INIP, EIF5A, HNRNPL, UBXN4, UBQLN1, IFT80, SULT4A1, PAXBP1, RPL29, RTRAF, RBBP6,
TTBK2, AKIRIN1, CYB5R5, ST7, GOLGA3, LOC100289511, POP7, NUP54, PKN2, U2AF1L4, FBXO31, DDX11L2, ZNF417, CBX3P2, TFCP2, TRAPPC10, H3C2, TRIP11, SNHG12, ARL6IP6, RNF103, NDUFB6, PRXL2B, RND1, RAB5IF,
CPAP, SPATA6, ZNF133, ENDOV, MYNN, TRIM45, PINX1, KNL1, HMGN4, METTL25B, EMC3, MIR3649, TPR, ZNF461, BTF3L4, GON4L, LUC7L2, NARS1, ST20-MTHFS, UXT, CELSR3, GOT1, TAF7, NUDCD2, MAP1LC3B,
S100P, LONP2, AIMP1, ZNF780A, MED9, CLPB, DAZAP2, VASP, UBE3C, CREB3L2, DVL1, UBALD2, ZNF2, ZIK1, NFKBIB, MIR4727, COPA, PRPF6, CABIN1, DCUN1D3, STK11IP, OSER1, HSPA5, TBCC, IPO11,
MRPS14, CTR9, TRAPPC6A, CCDC77, SOX12, SCLY, NAXD, CFAP68, SCRN3, SZRD1, RPS6KA5, ZNF772, RBM4B, TRAPPC11, MCPH1, NECTIN2, FAM161B, TXNDC16, WIPI1, MIR3648-1, ATP11B, BET1, RUVBL2, ABCG5, DTL,
CYTH2, EIF4EBP2, IFT74, CLCC1, ZNF3, EXOC4, LMBRD2, TIMM10B, PDCD7, ZFAND2A, NUP58, FAM234A, TFIP11, PTGR3, SCNM1, CRY2, EEF1AKMT3, H2AC20, SC5D, ZNF266, COX14, ASAH2B, GBF1, SF3B5, IQCB1,
ENY2, CCND1, PGK1, FOXP1, CEP95, PSMD10, UAP1, EAF2, TBCD, CINP, ETNK1, SUPT5H, UACA, RPP14, NR2C1, CCNL1, UFM1, EIF3D, DUSP28, SPRED1, ZNF613, GTF2F2, TSACC, RPIA, RELB,
CHTOP, RPLP2, SMARCD2, ZNF773, POGLUT3, SNX5, TMUB2, H4C5, SLC35F5, KIF14, IL6ST, KHSRP, PPP4R3B, IDI1, COL4A6, UQCRC2, HMCES, LOC728323, FBXO48, ZNF44, RNFT2, PMPCA, DDX27, GARS1, MALSU1,
RPF2, CHCHD7, TGS1, RPL18, FAAP24, HNRNPA2B1, MED18, WDTC1, NUP188, KYAT1, FGD6, MAP3K11, TMEM14C, BTN3A1, R3HDM4, SETD3, ARRDC4, RNF7, BYSL, TRUB1, POLR3E, FAM117A, SWT1, ANKRD17, EFCAB14,
MYL6, CCDC117, FASN, TCEAL9, SNORD74, RNASEK-C17orf49, VAPB, CCND3, PKM, FAM8A1, MAP3K12, TNRC6B, TIMM13, SREBF2, PDK3, ERI1, RAP1B, ARG2, NUDCD1, TSLIG2, TIMM10, ZBTB11, SETDB2, MIR3153, ANAPC15,
KLHDC3, ZCRB1, NR6A1, H2AC15, MIR4738, PLEKHB2, EIF3F, FGF7, ATG4B, DDX10, SAR1A, NFXL1, TSC1, KCTD20, TM2D2, ZNF787, INCENP, HSPE1, ORMDL2, CFAP184, GPKOW, ALKBH5, SERTAD3, GPALPP1, H4C11,
GAK, ZNF174, GORASP1, BDP1, MIF, ACTMAP, PRKACA, RPS29, TFDP2, ZBTB21, WDR82, UBN1, STXBP3, NUP37, ST7-AS1, CEP44, KMT2D, KDM4D, HMG20B, C4orf46, PAICS, COG3, PBRM1, ANKRD9, GCC2,
ISL2, SKA2, ZBTB37, ESCO2, NDUFS7, ELAC2, JADE2, H2AZ1, EIF4A2, NCAPH2, LAMTOR5, PHOSPHO2-KLHL23, SP2, CIT, THOC1, KLHL2, UBE2R2, DCTN2, AATF, MYBL1, SLC52A3, CCNH, MRPS28, FAM177A1, CHD6,
USP8, IK, BCL7B, SNORA71D, SON, RRN3, SKP2, COX4I1, PPARD, ZFP37, ZNF781, ATG5, JUND, SNORA6, GOLGA5, B4GALT3, ZNF791, MIGA1, PCBP1-AS1, TLNRD1, SEPTIN7P2, SNRPE, TMEM179B, ZNF367, GAS5,
DHRS1, MIR638, LAPTM4B, SNORD55, CBX5, NUP205, FEM1A, PROSER1, FBXW7, NDUFA5, ZNF552, SNORD42B, ZBTB20, LRSAM1, PRPSAP2, TRMT112, UBE2I, TTLL12, CCDC138, SNRNP27, TRMT6, UBE4A, TCP1, PARD6A, LUC7L,
THAP9, IGHMBP2, YIPF6, MDH1, LOC100289361, TBL3, FBXO24, NSUN4, SENP2, MCM8, THAP4, INPP5K, RPS27, EPN1, PAFAH1B1, EOLA2, SMDT1, DANCR, TSG101, ARIH2OS, TOR1AIP2, ZKSCAN5, CHCHD3, SEC16A, LUZP1,
SNRNP200, STAT6, TNFAIP1, PPHLN1, GLYR1, FAM216A, ZNF76, HNRNPDL, SLC25A5-AS1, TSFM, XBP1, SLC12A5, LOC100131496, MROH8, TSPYL2, PPP2R1A, ARPC5L, TMEM41B, XRRA1, APPBP2, POLB, PCNA-AS1, BICD2, AASS, UTP14C,
HIRA, NGLY1, NAT10, TJAP1, SLC4A2, TMEM217, PSMA7, ANKRD54, RO60, MRPS27, SMARCA5, TAF9, RBMX, NUP155, NABP2, MRM3, HNRNPUL2-BSCL2, MIR4757, MLLT1, PURB, NSMCE1, RFC2, NCSTN, VMP1, TMEM167B,
ASB16-AS1, JUNB, SLBP, OSTC, CAB39L, ARMCX3, ATG12, MIR4522, FBXL18, GAPDHS, ZNF721, CFAP410, RNF14, FOXRED1, WARS2, RB1, SCAF11, DHX29, CEP164, EGR3, AANAT, CPEB2, ZSCAN25, ATF7IP2, UBAP2,
CALM3, TIMMDC1, PSMB2, POLA1, MFAP1, UBAC1, BLOC1S6, MIR4665, CBR4, ZNF510, PSMB4, ANKRA2, SRSF6, E2F1, RBFA, TRAIP, CBX3, SCG2, THPO, ZNF436-AS1, ATM, RNASEH1, TAF4B, ABHD17A, RPN2,
CTNNB1, FOXO3, EMSY, C11orf58, ZNF26, CCT6A, TAMM41, ERAP1, TTC1, UBE2M, BOD1L1, CWC22, GPR137C, TRAK2, CREB1, KLHDC2, TOR1AIP1, DIAPH3, PSMB5, PLA2G2A, VPS37A, APLF, GTF3C4, C12orf57, ELL2,
CDC23, NTMT1, COX5A, ZNF644, NPHP4, DHX38, AVPI1, RACGAP1, ZNF766, ZNF263, ZSWIM1, UFD1, TBC1D25, EIF3A, RAB4B-EGLN2, MIR3656, CD2BP2, GABARAP, RPL24, LMTK2, TBC1D32, ARIH1, YY1, TBC1D17, LOC100294362,
LOC150776, ADIPOR1, UPRT, LOXL3, GTF3C5, MTM1, ZNF593, MIR4645, DRC3, TRA2B, RNASEK, ARL16, CHLSN, KCTD7, RPS13, RNF151, STARD3NL, TFDP1, CKS2, SGTA, ARFGAP2, CAND1, HNRNPA3, NDC80, KPTN,
TSHZ1, HOMER1, ZNF226, ADIPOR2, DNAJB1, MPV17L2, SDHAF1, TTC16, U2AF1, ZNF585B, BCL2L2, ZNF548, GNL3, RUNDC3A, MCM5, ENTPD4, KLHL5, BSG, INTS7, ZFAND6, HCG18, MIR611, ZNF34, TRMT10C, DUSP14,
PDPR, MCM7, BFAR, POLK, RPL13, FICD, ERLIN2, RAB11B, CCNB1IP1, RPL13A, SARNP, CYBA, EXOSC7, ZBTB7A, SCFD2, EIF3K, FDXR, ZMYND19, PPME1, BAK1, DDIT3, ZNF225, ATAD3B, H2BC14, SNORA48,
PEX13, RPS11, NUF2, PLPBP, MVD, PRPF8, EIF5B, SP4, RUVBL1, ASPA, NSMCE3, UBE2D3, C6orf52, POLR2M, SEC24C, RPS3, DNAJB5, RPL23A, HNRNPD, HSCB, GK, ZNF829, NUMB, CSNK1A1, USP49,
ABCE1, PCF11, GOLGB1, WHAMM, RAB11FIP3, PPIA, TOM1L2, DNMBP, HECA, BLOC1S5-TXNDC5, DCUN1D4, ATL2, ATRX, TFE3, MED24, SPTY2D1, GK5, INTS4, IER2, PCBP1, ZNF37A, YWHAQ, ZNF805, LARS1, MEA1,
MYO19, ZW10, USP38, ATG4A, RNH1, NUS1, MGME1, CNOT7, CCT6B, VRK1, COPS7A, C16orf46, SMIM10L2B, EDC3, SEC23B, ASGR1, MACROH2A1, RPS3A, TUG1, PNPLA6, CEBPZ, TRAP1, STK40, DDX55, LOC100287042,
ZDHHC3, FOSL2, FMC1, ZC3H13, CRYZL1, RIPK1, FUT2BP, B3GAT3, AMT, RHEB, IRX3, TMEM222, TTPAL, NECAP1, PRKD2, TRAF3IP2-AS1, TXNL4A, ZNF567, EMG1, RSBN1, CDK11B, PICK1, FAM222A, RABAC1, RBM22,
SLC25A53, EPRS1, ANP32E, ALKBH3, VTRNA1-3, ASAH1, GCDH, BLOC1S3, CLDN12, PUS3, KAT8, TRAF4, TMED5, GALE, CDK5RAP2, STIL, LOC644656, GTF2H1, NFE2L2, GTSE1, MRPL4, DIABLO, FTSJ1, BAZ2A, GARRE1,
IFT20, RPL8, SERTAD2, RCE1, WBP1, CCNL2, GINS4, HIBADH, FAHD2A, CYB561D2, COQ8B, LDLR, XRCC2, RNU6ATAC, ZNF10, ZCWPW1, KMT2A, LOC440600, METTL13, TMEM183A, CKAP2, ZNF25, PAF1, MBIP, BSDC1,
PMS2P4, CCDC22, CHEK1, PPP6R3, AMDHD2, HOOK1, CLPTM1, TFRC, YRDC, UBAP1, ZNF79, ZNF230, LMLN, TUBGCP2, LIAS, EMC2, MRPL13, PDE4A, BRMS1L, SPATA24, SF3B2, PARK7, ST13, PRKAG1, MSMO1,
TMEM187, PRMT3, CREBZF, DNAJA3, LOC100379224, BOLA1, UPF3B, NOL6, AASDH, TRIM28, LINC00652, CCDC25, LRRC59, IDH3B, TNFRSF21, LONRF1, PRPF4, NAA80, UBL3, ZNF438, CBFA2T2, EXD1, TBCK, MGAT2, SLC25A44,
SPRYD4, CLDND1, PTRH2, DMTF1, CHSY1, TPD52L2, ZNF182, UBE2O, EEA1, PPAN-P2RY11, ATRIP, RING1, CEP55, DNAJC9-AS1, GSPT1, CFAP298, LTAP1, ULK1, C1orf122, RBMS2, FAM220A, SLX4IP, ZNF426, UFC1, TRMT61A,
RNF181, RALGAPA1, TMEM128, NMD3, ZNF576, PELP1, TRMT5, DAPK3, ANKZF1, SRPRA, METTL4, AKAP8, MAP4, PMS2, CTDNEP1, SSX2IP, POLR2F, SNAR-G1, HNRNPH1, DEPDC1B, ZNF180, MIR554, MGST3, MED29, MAPKAPK2,
PIGB, BTN2A3P, WDR75, GOLPH3, ATF6B, RPL34, SNORD75, RPS2, ATAD2, MRPL30, ARID5A, CCDC150, PPP2CA, DHRS7B, UBE2F-SCLY, RPL22L1, NAA50, ING3, C9orf163, MSANTD2, ERRFI1, NEU1, SLAIN2, LOC100131691, EMC8,
NHLRC3, NAP1L5, CREB3, AIG1, LOC100288842, CXXC1, KTI12, PGBD4, PAPOLA, ANKRD11, PRDM10-DT, DUSP10, MITF, NDUFS8, PRDM15, CDKN2D, SYAP1, MRPL24, VPS18, PHLPP1, LRRC41, ARL4D, FOSB, VCF2, SERINC1,
NFKBIL1, KCTD15, ZNF589, TRAPPC12, AURKAIP1, ATP6V0B, TTC9C, ITSN1, GTF2F1, APEX1, GINS3, ERICH1, APBA3, TSPYL4, EXOSC5, ZDHHC6, TOB1, OGT, GGA1, ESYT1, ZNF280B, TMX2, C1orf159, VPS35L, CSTF3,
ZNF394, DEDD2, H2AC11, FOSL1, DSE, ULK4, NAP1L4, NUMA1, DUSP3, NOP58, NDUFA7, INO80E, LARS2, MTMR4, PRDM10, NSUN6, FNTB, ENO1, ZC3H12A, AFG3L1P, RPRD1A, PPP1R12C, PPIL2, C6orf62, RPS25,
UBR1, ELAVL1, SNORD46, RBSN, RPS9, MTBP, GAN, ZXDC, SIRT3, ARPP19, ERG28, MNT, MCRIP1, UBE2V2, SLC4A1AP, NGDN, ANO8, RBM14, RELA, GLTPD2, RNMT, CMSS1, EIF2B4, ACAD10, LAPTM4A,
EMC7, CCNK, PMF1, CCDC61, RSPRY1, UBE2H, IBA57, TMEM8B, ZDHHC4, GTPBP2, KIF24, LANCL2, RNF138, OXNAD1, ENTR1, NEK1, SNORD61, ANKS1A, SNORD2, IP6K1, SCAI, LOC728613, BCKDHA, DNAAF10, BOP1,
PQBP1, DPH6, INTS9, GPC1, OTULIN, MTF2, IVNS1ABP, GAR1, CCNT1, SNAP29, ZNF224, TAF1, OIP5-AS1, SMARCAL1, PSENEN, NOA1, FRYL, PPP1R3D, WDHD1, ANAPC5, SECISBP2, HYAL3, TTC28-AS1, EIF4EBP3, CEBPA,
XPC, EXOSC9, UQCRQ, H4C8, EEF1A1, SLC25A32, ARFGAP3, NUFIP1, SNORA24, YJU2, H4C3, CREM, KRR1, MATCAP1, MRPS11, KLHL15, C5orf15, SAT2, ENOX2, DDX3X, SMARCAD1, CWF19L1, BRK1, CTC1, BORCS7,
RECQL5, COA8, C19orf47, ATXN1L, LINC00265, MIR4453HG, ZNF382, PNKP, TAF10, TSNAX-DISC1, POLR1A, GABPB1, ADNP2, ZNF571, CDC37L1, TIGD5, DDX3Y, SNORA50C, CAMK2D, RIC8A, HIVEP1, MSL3, BCAS2, MED14, SS18L1,
DRC8, STARD5, BIRC3, AKT2, NME1, RBM15, MIF4GD, MKRN2, TRAF7, MAPKAPK5, HS3ST3B1, FLRT3, ELMO2, MIR4442, NR1D2, SNORD49A, PSMD3, CDK2AP2, DHPS, AFG1L, WDR89, EGR4, SNORD34, TFG, NUP153,
ZNRD2, MARCHF6, USP42, DHCR7, EIF1, CHCHD5, LAS1L, SYMPK, RNF122, OAZ3, PRDM4, LOC100288069, BBIP1, SLC39A14, ZNF260, TMTC4, DENND4A, BRD3, INTS3, ZNF584, INSIG2, SRSF11, RAB40C, IKBKB, TENT4A,
ZNF585A, ACTR6, ZNF18, MIR3188, YTHDC2, PITPNA, C12orf60, CTTNBP2NL, RCHY1, CFAP119, KPNA2, PREPL, CENPE, PACRG, MAGI3, PPIB, SNHG10, UQCRB, ZNF620, GPCPD1, HAT1, CYP46A1, NFYB, ZSCAN21, SMAP2,
SDHAF3, NDUFS1, DOLK, RPL22, NDUFA10, KDM4C, CHAMP1, COMMD2, ENTPD6, STRADB, ODR4, BAD, BAP1, LRRCC1, TIMM50, ZSCAN23, CALU, METTL1, RPL32P3, LOC441242, TAF13, MECR, HUS1, MRPL36, CIAPIN1,
HSPA2, HSPA13, ATG9A, LOC100287944, GPS1, PMVK, TMEM161B, ZNF606, CDC26, CYB5D2, DUS3L, MED20, PTPRU, FOXK2, DDX18, TOPORS, ZNF140, RFC3, SEC13, PPP2R5A, DNAJC3, CIAO2A, CDC6, VTRNA1-2, C19orf53,
MDC1, NSD3, METTL23, B2M, SNHG7, SRM, SNX18, CHMP2A, POC1B-GALNT4, H2BC12, UBAP2L, SMPD3, RBBP8, NPAT, PPP6C, GALK2, TCEANC2, ZNF670, DPH3, PEMT, CAAP1, NFX1, MIR1181, CCDC124, CBX4,
ENOPH1, COPB2, KDM2B, B3GALNT2, BTBD9, CCDC86, TBC1D10B, PIGW, SPRING1, ILRUN, TRAF2, ALKBH6, HNRNPUL1, WEE1, TTC19, PSMB8, TMEM129, PFDN2, GRK6, RSPH1, WDR33, INO80B-WBP1, MOAP1, SLC16A3, OXSM

Set: CREB1_HepG2_hg19_2
